Organism: Homo sapiens
Source: Enrichr library Enrichr Submissions TF-Gene Coocurrence
Set type: genes that most often occur with a transcription factor in gene lists submitted by users
Resource: http://amp.pharm.mssm.edu/Enrichr

Genes (299):
ABCA1, ABLIM1, ABR, ABTB3, ACTB, ACTN1, AFF3, AGO2, AHNAK, AKAP12, ANK1, ANK3, ANXA2, APP, ARID1A, ARID1B, ARID5B, ARL4C, ARRB1, ASAP1, ASNS, ATP2B4, AURKB, B3GNT2, BACH2,
BASP1, BCAR3, BCAT1, BCL11A, BCL11B, BCL6, BHLHE40, BPTF, BTG2, CACNA1A, CADM1, CAMK1D, CARHSP1, CARMIL1, CCND1, CCND2, CD44, CD9, CDCA7, CDH1, CDK6, CDKN1A, CELSR1, CHD3, CHD4,
CHD6, CHD7, CHD9, CHEK2, CKAP4, CKB, COLEC11, CTBP2, CTDSP2, CTNNA1, CUX1, CXCR4, DAAM1, DDIT4, DDR1, DDR2, DHX15, DHX8, DLC1, DNMT1, DNMT3A, DNPEP, DOCK9, DPYSL2, DST,
DUSP1, E2F2, EFNA2, EGR1, ELOVL6, ENAH, ENC1, EPAS1, EPHA4, EPRS1, ETS1, ETV5, EZH2, EZR, FADS1, FANCA, FARP1, FASN, FAT1, FGFR1, FKBP5, FLNB, FOS, FOXN3, FOXO1,
FOXP1, FRMD4A, FSCN1, FYN, GJA1, GPI, GSE1, GSN, GTF2I, GTPBP4, HDAC1, HELLS, HES1, HHAT, HMGB2, HOOK1, HOOK2, HSPA8, HSPB1, ID1, ID2, ID3, IGF1R, IGF2BP3, IGFBP4,
IQGAP2, IRF2BP2, IRS2, ITGA6, ITM2C, ITPR2, ITPR3, IVNS1ABP, JARID2, JUN, KDM1A, KDM5B, KIAA1217, KLF13, KLF2, KLF4, KLF6, LAMC1, LASP1, LEF1, LGALS1, LGALS12, LGALS3BP, LIMA1, LMNA,
LMNB1, LMO7, LPAR1, LPP, LRIG1, LRP1, MACF1, MBNL1, MCM2, MCM3, MCM6, MEF2C, MELTF, MKI67, MLF2, MRPS12, MRTFA, MSH2, MSH6, MSI2, MTA1, MTHFD1L, MTSS1, MYC, MYH10,
MYH9, MYO1C, NAV1, NAV2, NCOA3, NCOR2, NDRG1, NEDD4L, NFATC1, NFIA, NFIB, NFIC, NFIX, NOTCH1, NR2F2, NRP1, PARD3, PARP1, PBX1, PDPK1, PFKP, PHGDH, PIGU, PIK3R1, PIM1,
PITPNC1, PITRM1, PKN1, PLEC, PLEKHA2, PLPP3, PML, POLR1B, POLR1G, POLR2D, PPP1R16B, PRDM1, PREX1, PRG2, PRKCA, PRKCE, PRKCSH, PRNP, PSAP, PSAT1, PTP4A3, PTPRF, PTPRK, PTPRS, PXDN,
RAB31, RAP1GAP2, RARG, RBM47, RBPMS, RCC2, RERE, RIPOR2, RPS6KA1, RREB1, RRM2, RUNX1, RXRA, SATB1, SERPINB8, SGK1, SGK3, SH3PXD2A, SIN3A, SIPA1L1, SIPA1L2, SLC29A1, SLC2A1, SLC38A1, SMAD3,
SMAD7, SMARCA2, SMARCA4, SMARCC1, SMIM29, SOAT2, SORL1, SOX4, SPRED2, SPTBN1, SRC, SSBP3, ST6GAL1, STAT1, STK39, STMN1, SULF2, SYNE2, TANC1, TBL1XR1, TCF12, TCF4, TCF7L2, TGFBR2, TGIF1,
TIAM1, TINAGL1, TJP2, TLE3, TNS3, TOP2A, TPD52, TPM1, TPX2, TRAF3, TRIM24, TRIO, TSC22D1, TXNIP, UBTF, UTRN, VEGFA, VIM, WWC1, YWHAZ, ZFHX3, ZFP36L1, ZMIZ1, ZMYND8

Set: MTA3
